Pathway: IL6
Organism: Mus musculus
Source: NetPath, Enrichment Map gene sets
Note: members projected from human orthologs

Genes (68):
- Gsk3b (glycogen synthase kinase 3 beta)
- Jak1 (Janus kinase 1)
- Cbl (Cbl proto-oncogene)
- Foxo4 (forkhead box O4)
- Foxo3 (forkhead box O3)
- Mapk3 (mitogen-activated protein kinase 3)
- Rb1 (RB transcriptional corepressor 1)
- Ptk2b (PTK2 protein tyrosine kinase 2 beta)
- Map2k4 (mitogen-activated protein kinase kinase 4)
- Hspb1 (heat shock protein family B (small) member 1)
- Map2k1 (mitogen-activated protein kinase kinase 1)
- Grb2 (growth factor receptor bound protein 2)
- Hdac1 (histone deacetylase 1)
- Eif4ebp1 (eukaryotic translation initiation factor 4E binding protein 1)
- Il6 (interleukin 6)
- Nlk (nemo like kinase)
- Daxx (Fas death domain-associated protein)
- Mapk1 (mitogen-activated protein kinase 1)
- Stat5a (signal transducer and activator of transcription 5A)
- Hck (Hck proto-oncogene, Src family tyrosine kinase)
- Erbb3 (erb-b2 receptor tyrosine kinase 3)
- Gab2 (growth factor receptor bound protein 2-associated protein 2)
- Eif2a (eukaryotic translation initiation factor 2A)
- Bad (BCL2-associated agonist of cell death)
- Pias3 (protein inhibitor of activated STAT 3)
- Fos (Fos proto-oncogene, AP-1 transcription factor subunit)
- Vav1 (vav guanine nucleotide exchange factor 1)
- Btk (Bruton agammaglobulinemia tyrosine kinase)
- Il6st (interleukin 6 signal transducer)
- Sgk1 (serum/glucocorticoid regulated kinase 1)
- Bmx (BMX non-receptor tyrosine kinase)
- Fyn (Fyn proto-oncogene, Src family tyrosine kinase)
- Crebbp (CREB binding protein)
- Fgr (FGR proto-oncogene, Src family tyrosine kinase)
- Hnrnpa1 (heterogeneous nuclear ribonucleoprotein A1)
- Map2k2 (mitogen-activated protein kinase kinase 2)
- Stat1 (signal transducer and activator of transcription 1)
- Map2k6 (mitogen-activated protein kinase kinase 6)
- Erbb2 (erb-b2 receptor tyrosine kinase 2)
- Plcg1 (phospholipase C, gamma 1)
- Akt1 (Akt serine/threonine kinase 1)
- Il6ra (interleukin 6 receptor, alpha)
- Cd40 (CD40 antigen)
- Lyn (Lyn proto-oncogene, Src family tyrosine kinase)
- Hsp90aa1 (heat shock protein 90, alpha (cytosolic), class A member 1)
- Stat5b (signal transducer and activator of transcription 5B)
- Mapk8 (mitogen-activated protein kinase 8)
- Shc1 (src homology 2 domain-containing transforming protein C1)
- Cdk9 (cyclin dependent kinase 9)
- Ar (androgen receptor)
- Stat3 (signal transducer and activator of transcription 3)
- Rac1 (Rac family small GTPase 1)
- Tyk2 (tyrosine kinase 2)
- Nfkb1 (nuclear factor of kappa light polypeptide gene enhancer in B cells 1, p105)
- Ncoa1 (nuclear receptor coactivator 1)
- Jun (Jun proto-oncogene, AP-1 transcription factor subunit)
- Map3k7 (mitogen-activated protein kinase kinase kinase 7)
- Prkcd (protein kinase C, delta)
- Map3k4 (mitogen-activated protein kinase kinase kinase 4)
- Foxo1 (forkhead box O1)
- Gab1 (growth factor receptor bound protein 2-associated protein 1)
- Pik3r2 (phosphoinositide-3-kinase regulatory subunit 2)
- Pik3r1 (phosphoinositide-3-kinase regulatory subunit 1)
- Socs3 (suppressor of cytokine signaling 3)
- Ptpn11 (protein tyrosine phosphatase, non-receptor type 11)
- Mapk14 (mitogen-activated protein kinase 14)
- Ep300 (E1A binding protein p300)
- Eif4e (eukaryotic translation initiation factor 4E)
